METABROMSALAN
Homo sapiens, Probes & Drugs

Targets (4):
- GROL: biochemical pActivity 4.21
- GROS: biochemical pActivity 4.21
- HSPD1 (heat shock protein family D (Hsp60) member 1): biochemical pActivity 4.2
- HSPE1 (heat shock protein family E (Hsp10) member 1): biochemical pActivity 4.2
